Organism: Bos taurus
Source: Gene Ontology annotations
Aspect: biological process
Evidence codes: IBA biological aspect of ancestor; IEA electronic annotation; ISS sequence or structural similarity

Genes annotated directly (2):
- OMA1 (OMA1 zinc metallopeptidase): involved in, ISS; IEA
- VAT1 (vesicle amine transport 1): involved in, IBA; IEA

Genes annotated directly: involved in, IEA (4):
- MISO1 (mitochondrial inner membrane subdomain organizer 1)
- MUL1 (mitochondrial E3 ubiquitin protein ligase 1)
- ADCK1 (aarF domain containing kinase 1)
- TFRC (transferrin receptor)

GO term: negative regulation of mitochondrial fusion
Any process that decreases the frequency, rate or extent of merging of two or more mitochondria within a cell to form a single compartment.
Identifier: GO:0010637
Parent terms: is a regulation of mitochondrial fusion; is a negative regulation of organelle organization; is a negative regulation of developmental process
Regulates: negatively regulates mitochondrial fusion
